FOXP3 (Homo sapiens): relations recorded in curated interaction databases

FOXP3 interacts with ADAR (IntAct/BioGRID) [PMID 25609649]; AKAP8 (IntAct/BioGRID) [PMID 25609649]; ALB (IntAct/BioGRID) [PMID 25609649]; BEND3 (IntAct/BioGRID) [PMID 25609649]; CCAR2 (IntAct/BioGRID) [PMID 25609649]; CDC23 (IntAct/BioGRID) [PMID 28514442]; CDC27 (IntAct/BioGRID) [PMID 25609649]; CENPB (IntAct/BioGRID) [PMID 25609649]; ELP3 (IntAct/BioGRID) [PMID 25609649]; EP300 (BioGRID) [PMID 16652169, 19996091]; ESRP2 (IntAct/BioGRID) [PMID 25609649]; FEN1 (IntAct/BioGRID) [PMID 25609649]; FOSB (IntAct/BioGRID) [PMID 32296183]; FOXA3 (IntAct/BioGRID) [PMID 25609649]; FOXP1 (IntAct/BioGRID) [PMID 25609649, 28514442, 33961781]; FOXP2 (IntAct/BioGRID) [PMID 25609649, 28514442, 33961781]; FOXP4 (IntAct/BioGRID) [PMID 25609649, 28514442, 33961781]; FOXR1 (IntAct/BioGRID) [PMID 25609649]; FUBP3 (IntAct/BioGRID) [PMID 25609649]; GATA3 (BioGRID) [PMID 23395819]; H1-5 (BioGRID) [PMID 21654845]; HDAC1 (BioGRID) [PMID 21974802]; HDAC2 (IntAct/BioGRID) [PMID 19276356, 25609649]; HDAC4 (BioGRID) [PMID 19276356]; HDAC7 (IntAct/DIP/BioGRID) [PMID 17360565].
FOXP3 interacts with HDAC9 (IntAct/DIP/BioGRID) [PMID 17360565]; HIPK1 (IntAct/BioGRID) [PMID 25609649]; HNRNPA1 (BioGRID) [PMID 34080184]; HOXC13 (IntAct/BioGRID) [PMID 25609649]; HOXD13 (BioGRID) [PMID 25609649]; HSPA1A (BioGRID) [PMID 23973223]; HSPA1B (BioGRID) [PMID 23973223]; HSPA7 (BioGRID) [PMID 23973223]; HSPA8 (IntAct) [PMID 23973223]; IFNG (IntAct) [PMID 23543754]; IKZF3 (IntAct/BioGRID) [PMID 20676092]; IKZF4 (BioGRID) [PMID 19696312]; IL2 (IntAct) [PMID 23396208, 23543754, 25096571]; KAT5 (IntAct/DIP/BioGRID) [PMID 17360565, 19996091]; KAT8 (BioGRID) [PMID 22152480]; KRTAP3-3 (IntAct/BioGRID) [PMID 32296183]; KRTAP6-2 (IntAct/BioGRID) [PMID 32296183]; KRTAP8-1 (IntAct/BioGRID) [PMID 32296183]; MDM2 (BioGRID) [PMID 32636834]; MIR1206 (IntAct) [PMID 25712342]; NACC1 (IntAct/BioGRID) [PMID 25609649]; NACC2 (IntAct/BioGRID) [PMID 25609649]; NFAT5 (HPRD) [PMID 15790681]; NFATC1 (BioGRID) [PMID 15790681, 21490927]; NFATC2 (IntAct/BioGRID/HPRD) [PMID 15790681, 16873067, 19564342].
FOXP3 interacts with NLK (BioGRID) [PMID 30917315]; NOVA1 (IntAct/BioGRID) [PMID 25609649]; NOVA2 (IntAct/BioGRID) [PMID 25609649]; NRF1 (IntAct/BioGRID) [PMID 25609649]; NUP107 (IntAct/BioGRID) [PMID 25609649]; NUP133 (IntAct/BioGRID) [PMID 25609649]; NUP160 (IntAct/BioGRID) [PMID 25609649]; P4HA1 (IntAct/BioGRID) [PMID 25609649]; PAX5 (BioGRID) [PMID 25609649, 28514442, 33961781]; PIM1 (IntAct) [PMID 25096571]; PPP1CA (IntAct) [PMID 23396208]; PRR20A (BioGRID) [PMID 25416956, 25910212, 29892012, 32296183]; PRR20B (BioGRID) [PMID 25416956, 25910212, 29892012, 32296183]; PRR20C (IntAct/BioGRID) [PMID 25416956, 25910212, 29892012, 32296183]; PRR20D (IntAct/BioGRID) [PMID 25416956, 25910212, 29892012, 32296183]; PRR20E (IntAct/BioGRID) [PMID 25416956, 25910212, 29892012, 31515488, 32296183]; PSMA5 (IntAct/BioGRID) [PMID 25609649]; PSMB4 (IntAct/BioGRID) [PMID 25609649]; RALY (IntAct/BioGRID) [PMID 25609649]; RBPMS (IntAct/BioGRID) [PMID 25416956, 25910212, 29892012, 31515488]; REL (BioGRID) [PMID 21490927]; RELA (IntAct/BioGRID) [PMID 15790681, 25712342]; RORA (IntAct) [PMID 18354202]; RORC (IntAct/DIP) [PMID 18368049]; RUNX1 (IntAct/DIP/BioGRID/HPRD) [PMID 17377532].
FOXP3 interacts with SATB1 (IntAct/BioGRID) [PMID 25609649]; SATB2 (IntAct/BioGRID) [PMID 25609649]; SEMG1 (BioGRID) [PMID 33961781]; SEMG2 (BioGRID) [PMID 33961781]; SIRT1 (BioGRID) [PMID 19996091]; SIVA1 (BioGRID) [PMID 21955384]; SMC2 (IntAct/BioGRID) [PMID 25609649]; SMC3 (IntAct/BioGRID) [PMID 25609649]; SMYD2 (IntAct/BioGRID) [PMID 28514442, 33961781]; STUB1 (IntAct/BioGRID) [PMID 23973223, 33209884]; SUGP2 (BioGRID) [PMID 25609649]; SUV39H1 (BioGRID) [PMID 34593639]; TFCP2 (IntAct/BioGRID) [PMID 25609649]; TNF (IntAct) [PMID 25712342]; TRIM28 (IntAct) [PMID 23543754]; UBA1 (IntAct) [PMID 23973223]; UBE2D2 (IntAct) [PMID 23973223]; UBP1 (IntAct/BioGRID) [PMID 25609649]; USP11 (IntAct/BioGRID) [PMID 25609649]; USP44 (IntAct/BioGRID) [PMID 32644293]; USP7 (BioGRID) [PMID 30917315]; WRNIP1 (IntAct/BioGRID) [PMID 25609649]; ZBTB33 (IntAct/BioGRID) [PMID 25609649]; ZBTB34 (IntAct/BioGRID) [PMID 25609649]; ZBTB37 (IntAct/BioGRID) [PMID 25609649].
FOXP3 interacts with ZFP90 (IntAct) [PMID 23543754]; ZFR (IntAct/BioGRID) [PMID 25609649]; ZNF326 (IntAct/BioGRID) [PMID 25609649].
FOXP3 is in a complex with TRIM28 (CORUM) [PMID 23543754]; ZFP90 (CORUM) [PMID 23543754].